sphingosine N-acyltransferase activity (GO:0050291)
Mus musculus, miEAA, GO Annotations indirect mature

microRNAs (3):
- mmu-miR-122-5p
- mmu-miR-590-3p
- mmu-miR-124-3p
